Compounds and their targets, Probes & Drugs
Organism: Homo sapiens
Each line gives the genes, then the name.

MAP2K2 (biochemical pActivity 5.7; cellular pActivity 8.05); MAP2K1 (biochemical pActivity 6.4; cellular pActivity 7.74) -> MS934
MAP2K2 (biochemical pActivity 7.7); MAP2K5 (biochemical pActivity 5.47); MAP2K1 (inhibitor; biochemical pActivity 8.49; cellular pActivity 8.16; drug target) -> TAK-733
MAP2K2 (inhibitor; biochemical pActivity 5.62); AGK (inhibitor; biochemical pActivity 5.82) -> GSK581271A
MAP2K2 (inhibitor; biochemical pActivity 5.66); GRK2 (inhibitor; biochemical pActivity 5.89); NNT (inhibitor; biochemical pActivity 5.78) -> GSK1669917A
MAP2K3 (binding agent; biochemical pActivity 7.15) -> (R)-STU104
MAP2K4 (inhibitor); MAP2K7 (inhibitor) -> BSJ-04-122
MAP2K4 (inhibitor; biochemical pActivity 6.3) -> darizmetinib
MAP2K4 (inhibitor; biochemical pActivity 7.11); RPS6KA6 (inhibitor; biochemical pActivity 5.53) -> compound 39 [PMID: 40643363]
MAP2K4 (inhibitor; biochemical pActivity 7.7) -> HRX215
MAP2K5 (inhibitor; biochemical pActivity 8.82); MAPK7 (inhibitor; biochemical pActivity 7.23; cellular pActivity 7.23); TGFBR1 (inhibitor; biochemical pActivity 6.24) -> BIX02189
MAP2K7 (cellular pActivity 6.27); MAP2K4 (cellular pActivity 7.21) -> MEK4 inhibitor-1
MAP2K7 (covalent) -> PD235039
MAP2K7 (covalent) -> PD235041
MAP2K7 (covalent) -> PD235045
MAP2K7 (covalent) -> PD235047
MAP2K7 (covalent) -> PD235049
MAP2K7 (covalent) -> PD235051
MAP2K7 (covalent) -> PD235053
MAP2K7 (covalent) -> PD235057
MAP2K7 (covalent) -> PD235058
MAP2K7 (covalent) -> PD235061
MAP2K7 (covalent) -> PD235062
MAP2K7 (covalent) -> PD235532
MAP2K7 (covalent; biochemical pActivity 5.06) -> PD235529
MAP2K7 (covalent; biochemical pActivity 5.11) -> PD235533
MAP2K7 (covalent; biochemical pActivity 5.2) -> PD235553
MAP2K7 (covalent; biochemical pActivity 5.52) -> PD235551
MAP2K7 (covalent; biochemical pActivity 5.74) -> PD235528
MAP2K7 (covalent; biochemical pActivity 5.77) -> PD235542
MAP2K7 (covalent; biochemical pActivity 5.82) -> PD235537
MAP2K7 (covalent; biochemical pActivity 5.92) -> PD235538
MAP2K7 (covalent; biochemical pActivity 5.92) -> PD235540
MAP2K7 (covalent; biochemical pActivity 5.92) -> PD235550
MAP2K7 (covalent; biochemical pActivity 5.96) -> PD235543
MAP2K7 (covalent; biochemical pActivity 5.96; cellular pActivity 5.96) -> PD235043
MAP2K7 (covalent; biochemical pActivity 6.03) -> PD235541
MAP2K7 (covalent; biochemical pActivity 6.05) -> PD235534
MAP2K7 (covalent; biochemical pActivity 6.1) -> PD235552
MAP2K7 (covalent; biochemical pActivity 6.38) -> PD235531
MAP2K7 (covalent; biochemical pActivity 6.39) -> PD235557
